Disease: periodontitis
Species: Rattus norvegicus
Database: Rat Genome Database disease ontology annotations
Description: A periodontal disease characterized by progressive destruction of the tooth-supporting apparatus including clinical attachment loss, alveolar bone loss, periodontal pocketing, and gingival bleeding, that is associated with inflammation and dysbiotic plaque biofilms.
Identifier: DOID:824
Synonyms: chronic pericementitis; pericementitis
Parent terms: is a bacterial infectious disease; is a periodontal disease
Child terms with annotated genes: Ehlers-Danlos syndrome periodontal type 1 (1); Ehlers-Danlos syndrome periodontal type 2 (2); aggressive periodontitis (14); periapical periodontitis (11); Chronic Periodontitis (29)
Evidence codes: IDA direct assay; IEP expression pattern; IMP mutant phenotype; ISO sequence orthology

Genes annotated directly (80):
- Adnp (activity-dependent neuroprotector homeobox): ISO from ClinVar PMID:25741868
- Adrb1 (adrenoceptor beta 1): IMP PMID:18275933; ISO PMID:21958237
- Ager (advanced glycosylation end product-specific receptor): IEP PMID:22924807; ISO PMID:22795565
- Alpl (alkaline phosphatase, biomineralization associated): ISO from ClinVar PMID:10332035
- App (amyloid beta precursor protein): ISO PMID:28285126
- Arsl (arylsulfatase L): ISO from ClinVar PMID:17576681
- Ccl2 (C-C motif chemokine ligand 2): IEP PMID:17876613
- Ccr1 (C-C motif chemokine receptor 1): ISO PMID:20053385
- Cd14 (CD14 molecule): IEP PMID:17565820
- Cd274 (CD274 molecule): IEP PMID:32346701
- Cd40lg (CD40 ligand): ISO PMID:22523383
- Cdkn2a (cyclin-dependent kinase inhibitor 2A): ISO from ClinVar PMID:10070944
- Chek2 (checkpoint kinase 2): ISO from ClinVar PMID:10617473
- Cldn1 (claudin 1): IEP PMID:22092031
- Col2a1 (collagen type II alpha 1 chain): ISO from ClinVar PMID:28492532
- Col9a1 (collagen type IX alpha 1 chain): ISO from ClinVar PMID:25741868
- Crp (C-reactive protein): ISO from CTD PMID:20011938
- Ctsk (cathepsin K): ISO from ClinVar PMID:24767306
- Cxcl12 (C-X-C motif chemokine ligand 12): ISO PMID:18454663
- Cxcl2 (C-X-C motif chemokine ligand 2): IEP PMID:20096665
- Cyp1a1 (cytochrome P450, family 1, subfamily a, polypeptide 1): ISO PMID:15491310
- Dmd (dystrophin): ISO from ClinVar PMID:28492532
- Elane (elastase, neutrophil expressed): susceptibility, ISO PMID:21796505
- Etfdh (electron transfer flavoprotein dehydrogenase): ISO from ClinVar PMID:16510302
- Fbn1 (fibrillin 1): ISO from ClinVar PMID:17657824
- Flna (filamin A): ISO from ClinVar PMID:25741868
- Fmod (fibromodulin): ISO PMID:15196146
- Gc (vitamin D binding protein): ISO from ClinVar PMID:25741868
- Ggt1 (gamma-glutamyltransferase 1): ISO from CTD PMID:12747453
- Gnrh1 (gonadotropin releasing hormone 1): ISO PMID:15490304
- Gstm1 (glutathione S-transferase mu 1): ISO PMID:15491310
- Hmgb1 (high mobility group box 1): IEP PMID:24692854
- Ifngr1 (interferon gamma receptor 1): ISO PMID:20655098
- Il10 (interleukin 10): IEP PMID:23843954 | treatment, IEP PMID:30405072; ISO PMID:27795360
- Il1a (interleukin 1 alpha): ISO PMID:22795294
- Il1b (interleukin 1 beta): IEP PMID:23167849; ISO PMID:21796505; ISO PMID:22795294 | treatment, IEP PMID:24586097; ISO PMID:27795360
- Il1rn (interleukin 1 receptor antagonist): ISO PMID:22795294 | susceptibility, ISO PMID:22795294
- Il33 (interleukin 33): ISO PMID:25808546 | severity, ISO PMID:25808546
- Il6 (interleukin 6): susceptibility, ISO PMID:17209781 | treatment, ISO PMID:27795360
- Jak1 (Janus kinase 1): treatment, ISO PMID:23333931; ISO PMID:26825585
- Lbp (lipopolysaccharide binding protein): IEP PMID:23730973
- Ltc4s (leukotriene C4 synthase): treatment, IEP PMID:33491771
- Mars1 (methionyl-tRNA synthetase 1): ISO from ClinVar PMID:25741868
- Met (MET proto-oncogene, receptor tyrosine kinase): IEP PMID:16827730
- Mir143 (microRNA 143): severity, ISO PMID:31021403
- Mme (membrane metallo-endopeptidase): ISO PMID:28285126
- Mmp1 (matrix metallopeptidase 1): ISO PMID:11876270
- Mmp13 (matrix metallopeptidase 13): IEP PMID:19393988
- Mmp2 (matrix metallopeptidase 2): IEP PMID:16845949
- Mmp3 (matrix metallopeptidase 3): IEP PMID:19961752
- Mmp9 (matrix metallopeptidase 9): ISO from CTD PMID:22808498
- Mpv17 (mitochondrial inner membrane protein MPV17): ISO from ClinVar PMID:23714749
- Myh11 (myosin heavy chain 11): ISO from ClinVar PMID:25741868
- Nampt (nicotinamide phosphoribosyltransferase): IEP PMID:26456152
- Ntrk1 (neurotrophic receptor tyrosine kinase 1): IEP PMID:20200421
- Parp1 (poly (ADP-ribose) polymerase 1): ISO PMID:14630900
- Pdcd1 (programmed cell death 1): IEP PMID:32346701
- Pecam1 (platelet and endothelial cell adhesion molecule 1): ISO PMID:21979132
- Pepd (peptidase D): ISO from ClinVar PMID:12384772
- Phex (phosphate regulating endopeptidase X-linked): ISO from ClinVar PMID:25741868
- Pigo (phosphatidylinositol glycan anchor biosynthesis, class O): ISO from ClinVar PMID:28492532
- Pms2 (PMS1 homolog 2, mismatch repair system component): ISO from ClinVar PMID:17576681
- Postn (periostin): IEP PMID:24212842
- Ppara (peroxisome proliferator activated receptor alpha): IDA PMID:21253492
- Rfxank (regulatory factor X-associated ankyrin-containing protein): ISO from ClinVar PMID:28492532
- Ripk3 (receptor-interacting serine-threonine kinase 3): treatment, ISO PMID:31758083
- Runx1 (RUNX family transcription factor 1): ISO from ClinVar PMID:23753029
- Siae (sialic acid acetylesterase): ISO from ClinVar PMID:17576681
- Stat1 (signal transducer and activator of transcription 1): treatment, ISO PMID:26825585
- Stat3 (signal transducer and activator of transcription 3): treatment, ISO PMID:26825585
- Tgfbr2 (transforming growth factor, beta receptor 2): ISO from ClinVar PMID:25741868
- Tlr4 (toll-like receptor 4): ISO from ClinVar PMID:25741868
- Tmem126b (transmembrane protein 126B): ISO from ClinVar PMID:25741868
- Tnf (tumor necrosis factor): treatment, IEP PMID:24586097
- Tp53 (tumor protein p53): ISO from ClinVar PMID:11793474
- Trem1 (triggering receptor expressed on myeloid cells 1): IEP PMID:29972971
- Vcam1 (vascular cell adhesion molecule 1): IEP PMID:20065945
- Vdr (vitamin D receptor): ISO from GAD PMID:15118671; ISO from ClinVar PMID:25741868
- Vip (vasoactive intestinal peptide): IDA PMID:19792856
- Zfp469 (zinc finger protein 469): ISO from ClinVar PMID:28492532

Genes annotated directly: ISO from ClinVar (8):
Chmp2b, Cnot1, Col5a1, Gfap, mt-Nd4, Prkg1, Rere, Scaf1

Further genes annotated to more specific terms (33):
Brinp3 C1r C1s Ccl7 Ccr2 Ccr3 Ciita Col1a1 Ctsc Cxcr2 Cxcr4 Dab2ip Dsc1 Dsg1 Esr1 Fgf2 Gstt1 Il17a Il1r2 Il1rl1 Il2 Itgb2 Kcnk1 Mir155 Nes
Ppia Rac2 Tbx21 Tlr2 Tlr3 Tlr9 Tnfrsf11b Tnfsf11
